# PMC10139073__F3

Organism: Homo sapiens
Source: Harmonizome dataset PFOCR Pathway Figure Associations 2024
Set type: pathway
Association: protein-pathway associations extracted from figures in published literature
Measurement: association by literature curation

Ying and Yang of Sphingosine-1-Phosphate Signalling within the Bone (Pathway Figure Optical Character Recognition, )

Genes (7):
CTNNB1 GSK3B MT-CO2 S1PR1 S1PR2 S1PR3 SPHK1

Study: PMC10139073
Link: https://pfocr.wikipathways.org/figures/PMC10139073__F3.html
